Positive Regulation of Biomineral Tissue Development (GO:0070169)
Homo sapiens, Enrichr library GO Biological Process 2026

Set type: genes annotated to a Gene Ontology biological process
Resource: http://www.geneontology.org/

Genes (44):
- GPM6B (glycoprotein M6B)
- CCN1 (cellular communication network factor 1)
- ODAPH (odontogenesis associated phosphoprotein)
- OSR2 (odd-skipped related transciption factor 2)
- WNT4 (Wnt family member 4)
- RXRA (retinoid X receptor alpha)
- ACVR2B (activin A receptor type 2B)
- WNT6 (Wnt family member 6)
- ANO6 (anoctamin 6)
- BMP6 (bone morphogenetic protein 6)
- BMP7 (bone morphogenetic protein 7)
- BMPR1A (bone morphogenetic protein receptor type 1A)
- PTH (parathyroid hormone)
- ATP2B1 (ATPase plasma membrane Ca2+ transporting 1)
- SLC20A2 (solute carrier family 20 member 2)
- P2RX7 (purinergic receptor P2X 7)
- ATRAID (all-trans retinoic acid induced differentiation factor)
- BMPR2 (bone morphogenetic protein receptor type 2)
- PTN (pleiotrophin)
- AMELX (amelogenin X-linked)
- ADGRV1 (adhesion G protein-coupled receptor V1)
- TMEM119 (transmembrane protein 119)
- BMPR1B (bone morphogenetic protein receptor type 1B)
- TFAP2A (transcription factor AP-2 alpha)
- VDR (vitamin D receptor)
- BMP4 (bone morphogenetic protein 4)
- OSR1 (odd-skipped related transcription factor 1)
- MEF2C (myocyte enhancer factor 2C)
- AMTN (amelotin)
- FBN2 (fibrillin 2)
- CEBPB (CCAAT enhancer binding protein beta)
- ISG15 (ISG15 ubiquitin like modifier)
- PKDCC (protein kinase domain containing, cytoplasmic)
- TENT5A (terminal nucleotidyltransferase 5A)
- ALOX5 (arachidonate 5-lipoxygenase)
- ACVR1 (activin A receptor type 1)
- NELL1 (neural EGFL like 1)
- SLC8A1 (solute carrier family 8 member A1)
- BMP2 (bone morphogenetic protein 2)
- FBXO5 (F-box protein 5)
- KL (klotho)
- FZD9 (frizzled class receptor 9)
- ACVR2A (activin A receptor type 2A)
- RXRB (retinoid X receptor beta)
